regulation of superoxide metabolic process
Homo sapiens, Harmonizome dataset GO Biological Process Annotations 2025

Any process that modulates the rate, frequency, or extent of superoxide metabolism, the chemical reactions and pathways involving superoxide, the superoxide anion O2- (superoxide free radical), or any compound containing this species. (Gene Ontology, GO_0090322)

Link: http://amigo.geneontology.org/amigo/term/GO:0090322
Set type: biological process
Association: gene-biological process associations from curated gene annotations
Measurement: association by literature curation

Genes (7):
SYK, DHFR, BMP7, FBLN5, GCH1, SHC1, PGAP1
